Transcription factor: ZNF365 (zinc finger protein 365)
Species: Homo sapiens
Database: ChEA3 tissue library, brain
Content: genes co-expressed with the factor in samples of this tissue

Co-expressed genes (300):
HLF, CHN1, VSNL1, SYN2, AK5, GABRA1, SNAP25, KCNA2, ATP2B2, PPP2R2C, DLGAP1, GABRG2, NAPB, IPCEF1, CAMK2A, SERPINI1, PPP3R1, SV2B, KCNC2, KCNQ5, HPCAL4, GABRB2, GABARAPL1, PPP1R16B, GAS7,
SLC60A1, PRNP, GLS, KCNJ9, C1orf115, RASGRF1, NGEF, PREPL, KIAA0513, CRACDL, OPCML, DNAJC6, KIF5A, SCN2B, NAP1L2, UNC13A, YWHAH, RBFOX1, SIRPA, PI4KA, PRKCE, TPPP, SNAP91, NSF, SLC6A17,
COBL, SORL1, TESPA1, DIRAS2, CAMKK1, SLC12A5, NECAB1, RPH3A, MYRIP, MTURN, ATP2B3, VXN, DNM3, ITPR1, SLC6A1, CADM2, HTR5A, SULT4A1, SYP, REPS2, RGS4, RIMS3, PHF24, SNPH, RAB6B,
SH3GL2, KCNK1, IDS, SPARCL1, PEX5L, SLC24A2, PACSIN1, PDE2A, KCNAB2, HCN1, PTK2B, CLSTN1, NEGR1, MBNL2, CBLN2, RAPGEF5, DOCK3, DNM1, CPLX2, RAB11FIP4, NCDN, RTN3, NCS1, RCAN2, NR3C2,
MAP1A, KCNH1, CALM3, BCL2L2, CNTNAP1, BRINP2, PRKACB, C11orf87, RXFP1, PRKCB, KRT222, SYT1, SLC6A7, GRAMD1B, PAK1, ADAM22, RAP1GAP2, LYNX1, SYNGR1, NRN1, OLFM1, HSPA12A, GDA, KLF9, SCN2A,
RGS7, JPH4, FRMPD4, PITPNM3, FAIM2, NPTN, CBX7, STX1B, FBXO41, NDRG4, IGIP, GPRASP1, PNMA8B, CALM1, RAP1GAP, MOAP1, ATP1A1, RUNDC3A, OGDHL, CREG2, JPH3, PHYHIP, SOWAHA, JADE2, IQSEC1,
BSN, SLC4A10, RGS7BP, GABBR1, RASGEF1A, VIPR1, EPHB6, GRIN2A, KCNMA1, DIRAS1, ACSL6, SLC17A7, GUCY1B1, DMTN, CAMK1D, TMOD2, KNDC1, PPP3CB, DDN, SVOP, KCNS2, CNTN1, YWHAG, MEF2C, RP5-1187M17.10,
ERICH3, SYNPO, KCNS1, CRYM, NR1D2, DLG4, KBTBD11, LRTM2, SCAMP5, SEPTIN5, NPTXR, ARHGAP26, SPRYD3, PTPRT, OSBPL1A, PSD3, OMG, LANCL1, PDZD2, CACNA1I, RAPGEF4, IQSEC2, SYT7, FRRS1L, THRB,
CLCN4, DGKZ, NPTX1, ATP6V1G2, ST8SIA3, LONRF2, PRKAR1B, C1orf216, ARFGEF3, CPE, ATP2A2, KCNH3, PTER, MICU3, NIPAL3, RNF11, ENO2, ADCY1, ABR, NALCN, ATP6V0A1, UNC5A, CAMK2G, GRM5, CNNM1,
AGAP2, MYO5A, TOM1L2, KCNB1, KIAA1549L, SPTBN2, ANKH, ARF3, JAKMIP1, ADAM11, MEF2D, AMIGO1, STXBP1, ATP9A, VSTM2A, EPB41L1, NEURL1, CAMK2B, THY1, GRIN1, RTN1, CABP1, PNMA2, SV2A, ARHGEF4,
SCN8A, MADD, STXBP5L, STX1A, CACNG3, SYT11, PCDHGC5, ARNT2, DLG2, DKK3, EFR3A, FAM163B, IQSEC3, ARHGEF25, TLCD4, RNF112, SERINC1, TEF, KCNA1, ARHGEF9, SUSD4, TSPOAP1, NDFIP1, ATP1A2, NAP1L3,
ATP1A3, GLT1D1, NLK, TMEM130, CBLN4, MAP3K5, MFSD6, GFOD1, GNAO1, CHRM1, GABBR2, DOCK9, PSD, STXBP5, ZNF385B, DYNC1I1, OPTN, PPM1H, NMNAT2, EPS15, EXTL1, SMIM43, MAPK8IP3, KIF5C, MINK1
